SB-738481
Homo sapiens, Probes & Drugs

Targets (5):
- CDK2 (cyclin dependent kinase 2): inhibitor; biochemical pActivity 5.83
- CDKL5 (cyclin dependent kinase like 5): inhibitor; biochemical pActivity 5.96
- GSK3A (glycogen synthase kinase 3 alpha): biochemical pActivity 7.46
- FLT3 (fms related receptor tyrosine kinase 3): inhibitor; biochemical pActivity 6.05
- GSK3B (glycogen synthase kinase 3 beta): biochemical pActivity 7.46
